Relations of Homo sapiens C1QTNF4 in MSigDB transcription factor motif sets, through Pathway Commons

C1QTNF4 has its expression controlled by CEBPA; LEF1; MAZ; RORA; TAL1; TCF3; TCF4.